efflux transmembrane transporter activity
Arabidopsis thaliana, Gene Ontology annotations

Enables the transfer of a specific substance or related group of substances from the inside of the cell to the outside of the cell across a membrane.

Identifier: GO:0015562
Synonyms: efflux permease activity; efflux transporter activity
Parent terms: is a transmembrane transporter activity
Child terms with annotated genes: nitrate efflux transmembrane transporter activity (1); L-amino acid efflux transmembrane transporter activity (1); borate efflux transmembrane transporter activity (2)
Aspect: molecular function
Evidence codes: IBA biological aspect of ancestor; IDA direct assay; IMP mutant phenotype; NAS non-traceable author statement

Genes annotated directly (13):
- ABCG15 (ABC-2 type transporter family protein): enables, IBA
- ABCG40 (pleiotropic drug resistance 12): enables, IMP PMID:26334616
- ABCG30 (pleiotropic drug resistance 2): enables, IMP PMID:19854857; IMP PMID:26334616
- ABCG11 (white-brown complex-like protein): enables, IMP PMID:20035035; IMP PMID:24112720; IBA
- ABCG37 (pleiotropic drug resistance 9): enables, IMP PMID:16877699; IMP PMID:20498067; IMP PMID:24015802; IMP PMID:28623273
- ABCG14 (ATP-binding cassette 14): enables, IMP PMID:24513716; IMP PMID:24778257; IMP PMID:28398838
- ABCG12 (ABC-2 type transporter family protein): enables, IMP PMID:11336252; IMP PMID:15499022; IMP PMID:17951461; IMP PMID:26965486; 1 more
- ABCG25 (ATP-binding cassette family G25): enables, IMP PMID:20133881; IDA PMID:24521878
- DTX1 (MATE efflux family protein): enables, IDA PMID:11739388
- PEN3: enables, IMP PMID:19648296; IMP PMID:20498067; IMP PMID:26023163; IMP PMID:28623273
- AT3G21080 (ABC transporter-like protein): enables, IBA
- AT1G51610 (Cation efflux family protein): enables, NAS PMID:11500563
- ABCG31 (pleiotropic drug resistance 3): enables, IMP PMID:26334616

Further genes annotated to more specific terms (4):
BOR1, BOR4, NAXT1, SIAR1
